Organism: Mus musculus
Source: miEAA, GO Annotations indirect mature

microRNAs (23):
- mmu-miR-200b-3p
- mmu-miR-3110-3p
- mmu-miR-541-5p
- mmu-miR-17-5p
- mmu-miR-135a-5p
- mmu-miR-16-5p
- mmu-miR-7b-5p
- mmu-miR-324-3p
- mmu-miR-340-5p
- mmu-miR-106a-5p
- mmu-miR-20a-5p
- mmu-miR-132-3p
- mmu-miR-467f
- mmu-miR-466f-3p
- mmu-miR-149-5p
- mmu-miR-181a-5p
- mmu-miR-15a-5p
- mmu-miR-9-5p
- mmu-miR-669c-3p
- mmu-miR-466q
- mmu-miR-136-5p
- mmu-miR-124-3p
- mmu-miR-26a-5p

microRNA set: positive regulation of long-term synaptic depression (GO:1900454)
